GO term: negative regulation of osteoclast development
Species: Bos taurus
Database: Gene Ontology annotations
Description: Any process that stops, prevents or reduces the frequency, rate or extent of osteoclast development.
Identifier: GO:2001205
Synonyms: negative regulation of osteoclast cell development
Parent terms: is a negative regulation of osteoclast differentiation; is a regulation of osteoclast development
Regulates: negatively regulates osteoclast development
Aspect: biological process
Evidence codes: IDA direct assay; IEA electronic annotation

Genes annotated directly (2):
- FBXW7 (F-box and WD repeat domain containing 7): involved in, IEA
- LTF (lactotransferrin): involved in, IDA PMID:15166119
